DG(24:1(15Z)/20:4(5Z,8Z,11Z,14Z)/0:0)
Homo sapiens, Harmonizome dataset HMDB Metabolites of Enzymes

Link: http://www.hmdb.ca/metabolites/HMDB07837
Set type: metabolite
Association: protein-metabolite associations by manual literature curation
Measurement: association by literature curation

Genes (120):
AGK AKAP13 ARAF ARHGAP29 ARHGAP45 ARHGEF2 ARHGEF28 AWAT1 AWAT2 BRAF CDC42BPA CDC42BPB CDC42BPG CDIPT CDS1 CDS2 CEL CHN1 CHN2 CHPT1 CIT DAGLA DAGLB DEF8 DGAT1
DGAT2 DGAT2L6 DGKA DGKB DGKD DGKE DGKG DGKH DGKI DGKK DGKQ DGKZ GAL3ST1 GMIP KSR1 KSR2 LIPC LIPE LIPF LIPG LPL MOGAT1 MOGAT2 MOGAT3 MYO9A
MYO9B PCYT1A PDZD8 PGS1 PITPNM1 PLCB1 PLCB2 PLCB3 PLCB4 PLCD1 PLCD3 PLCD4 PLCE1 PLCG1 PLCG2 PLCH1 PLCH2 PLCZ1 PLEKHM1 PLEKHM1P1 PLEKHM3 PLPP1 PLPP2 PLPP3 PNLIP
PNLIPRP1 PNLIPRP2 PNLIPRP3 PNPLA2 PNPLA3 PNPLA4 PRKCA PRKCB PRKCD PRKCE PRKCG PRKCH PRKCI PRKCQ PRKCZ PRKD1 PRKD2 PRKD3 RACGAP1 RAF1 RAPGEF2 RASGRP1 RASGRP2 RASGRP3 RASGRP4
RASSF1 RASSF5 ROCK1 ROCK2 SGMS1 SGMS2 SNTG1 STAC STAC2 STAC3 TNS2 TRPC3 TRPC6 TRPC7 UNC13A UNC13B UNC13C VAV1 VAV2 VAV3
